Disease: dysgerminoma
Species: Danio rerio
Database: Alliance of Genome Resources disease annotations
Description: A germ cell cancer that derives from cells that give rise to egg cells.
Identifier: DOID:4441
Synonyms: disgerminoma; disgerminomas; dysgerminomas
Parent terms: is a ovarian cancer; is a germinoma
Evidence codes: IEA electronic annotation

Associated genes (7):
- pou5f3 (POU domain, class 5, transcription factor 3): marker via orthology, IEA based on POU5F1 (Hsa)
- st14b (ST14 transmembrane serine protease matriptase b): marker via orthology, IEA based on ST14 (Hsa)
- st14a (ST14 transmembrane serine protease matriptase a): marker via orthology, IEA based on ST14 (Hsa)
- kita (KIT proto-oncogene, receptor tyrosine kinase a): implicated via orthology, IEA based on KIT (Hsa)
- inha (inhibin subunit alpha): marker via orthology, IEA based on INHA (Hsa)
- kitb (KIT proto-oncogene, receptor tyrosine kinase b): implicated via orthology, IEA based on KIT (Hsa)
- fgfr2 (fibroblast growth factor receptor 2): implicated via orthology, IEA based on FGFR2 (Hsa)
